# non-syndromic X-linked intellectual disability 106

Organism: Drosophila melanogaster
Source: Alliance of Genome Resources disease annotations
Evidence codes: IEA electronic annotation

A non-syndromic X-linked intellectual disability that has material basis in hemizygous mutation in OGT on chromosome Xq13.1.

Associated genes (1):
- sxc (super sex combs): implicated, CEA (sxc<R313P>) PMID:35500025; CEA (P{KK102123}unspecified) PMID:39535175; CEA (sxc<L283F>) PMID:35500025; 11 more | implicated via orthology, IEA based on OGT (Hsa)

Identifier: DOID:0080240
Synonyms: INTELLECTUAL DISABILITY, X-LINKED 106; MRX106; XLID106; X-linked intellectual developmental disorder 106; X-linked mental retardation 106
Parent terms: is a non-syndromic X-linked intellectual disability
